# Sweat Gland Neoplasms

Organism: Rattus norvegicus
Source: Rat Genome Database disease ontology annotations
Evidence codes: ISO sequence orthology

New abnormal growth of tissue in the SWEAT GLANDS.

Genes annotated directly (1):
- Tp63 (tumor protein p63): ISO from CTD PMID:20740144

Further genes annotated to more specific terms (83):
- Ampd3 (adenosine monophosphate deaminase 3)
- Arhgef2 (Rho/Rac guanine nucleotide exchange factor 2)
- Arhgef40 (Rho guanine nucleotide exchange factor 40)
- Arih2 (ariadne RBR E3 ubiquitin protein ligase 2)
- Asmtl (acetylserotonin O-methyltransferase-like)
- Ccdc28a (coiled-coil domain containing 28A)
- Cdca2 (cell division cycle associated 2)
- Cdcp1 (CUB domain containing protein 1)
- Clic6 (CLIC family member 6)
- Clspn (claspin)
- Cnot12 (CCR4-NOT transcription complex subunit 12)
- Col4a2 (collagen type IV alpha 2 chain)
- Coro2a (coronin 2A)
- Dapk1 (death associated protein kinase 1)
- Dchs1 (dachsous cadherin-related 1)
- Dyrk1b (dual specificity tyrosine phosphorylation regulated kinase 1B)
- Ehbp1 (EH domain binding protein 1)
- Elovl5 (ELOVL fatty acid elongase 5)
- Ephb6 (Eph receptor B6)
- Eppk1 (epiplakin 1)
- Fam168b (family with sequence similarity 168, member B)
- Fras1 (Fraser extracellular matrix complex subunit 1)
- Gabrb3 (gamma-aminobutyric acid type A receptor subunit beta 3)
- Grin3a (glutamate ionotropic receptor NMDA type subunit 3A)
- Has1 (hyaluronan synthase 1)
- Hivep1 (HIVEP zinc finger 1)
- Hrh2 (histamine receptor H 2)
- Igf2r (insulin-like growth factor 2 receptor)
- Igsf3 (immunoglobulin superfamily, member 3)
- Ints3 (integrator complex subunit 3)
- Itgal (integrin subunit alpha L)
- Kcnj10 (potassium inwardly-rectifying channel, subfamily J, member 10)
- Larp4b (La ribonucleoprotein 4B)
- Lats1 (large tumor suppressor kinase 1)
- Leng9 (leukocyte receptor cluster member 9)
- Lingo3 (leucine rich repeat and Ig domain containing 3)
- Lrp10 (LDL receptor related protein 10)
- Lrrfip1 (LRR binding FLII interacting protein 1)
- Man2b1 (mannosidase, alpha, class 2B, member 1)
- Mfhas1 (multifunctional ROCO family signaling regulator 1)
- Mlxipl (MLX interacting protein-like)
- Mre11 (MRE11 double strand break repair nuclease)
- Mrrf (mitochondrial ribosome recycling factor)
- Napsa (napsin A aspartic peptidase)
- Nr3c2 (nuclear receptor subfamily 3, group C, member 2)
- Numa1 (nuclear mitotic apparatus protein 1)
- Oxa1l (OXA1L mitochondrial inner membrane insertase)
- Pacsin2 (protein kinase C and casein kinase substrate in neurons 2)
- Pars2 (prolyl-tRNA synthetase 2, mitochondrial)
- Plagl1 (PLAG1 like zinc finger 1)
- Pole (DNA polymerase epsilon, catalytic subunit)
- Ptgfr (prostaglandin F receptor)
- Ptpn21 (protein tyrosine phosphatase, non-receptor type 21)
- Qtman (queuosine-tRNA mannosyltransferase)
- Rabep2 (rabaptin, RAB GTPase binding effector protein 2)
- Rbm12b (RNA binding motif protein 12B)
- Recql5 (RecQ like helicase 5)
- Rpl36 (ribosomal protein L36)
- Sacs (sacsin molecular chaperone)
- Scnn1g (sodium channel epithelial 1 subunit gamma)
- Slc27a5 (solute carrier family 27 member 5)
- Slc7a2 (solute carrier family 7 member 2)
- Smc1b (structural maintenance of chromosomes 1B)
- Specc1 (sperm antigen with calponin homology and coiled-coil domains 1)
- Spen (spen family transcriptional repressor)
- Stil (STIL, centriolar assembly protein)
- Syt7 (synaptotagmin 7)
- Tango6 (transport and golgi organization 6 homolog)
- Tbx3 (T-box transcription factor 3)
- Tdp1 (tyrosyl-DNA phosphodiesterase 1)
- Tenm3 (teneurin transmembrane protein 3)
- Tex15 (testis expressed 15, meiosis and synapsis associated)
- Tgfbr1 (transforming growth factor, beta receptor 1)
- Tln2 (talin 2)
- Tmcc3 (transmembrane and coiled-coil domain family 3)
- Tmem121 (transmembrane protein 121)
- Trpm4 (transient receptor potential cation channel, subfamily M, member 4)
- Trpv4 (transient receptor potential cation channel, subfamily V, member 4)
- Tsks (testis-specific serine kinase substrate)
- Vac14 (VAC14 component of PIKFYVE complex)
- Vipr2 (vasoactive intestinal peptide receptor 2)
- Ylpm1 (YLP motif containing 1)
- Zfp668 (zinc finger protein 668)

Identifier: DOID:9007274
Synonyms: neoplasm of sweat gland; sweat gland neoplasms; sweat gland tumor; tumor of the sweat gland
Parent terms: is a sweat gland disease; is a Skin Neoplasms
Child terms with annotated genes: sweat gland cancer (2); sweat gland benign neoplasm (83)
